GO term: RNA polymerase II general transcription initiation factor activity
Species: Homo sapiens
Database: Gene Ontology annotations
Description: A general transcription initiation factor activity that contributes to transcription start site selection and transcription initiation of genes transcribed by RNA polymerase II. The general transcription factors for RNA polymerase II include TFIIB, TFIID, TFIIE, TFIIF, TFIIH and TATA-binding protein (TBP). In most species, RNA polymerase II transcribes all messenger RNAs (mRNAs), most untranslated regulatory RNAs, the majority of the snoRNAs, four of the five snRNAs (U1, U2, U4, and U5), and other small noncoding RNAs. For some small RNAs there is variability between species as to whether it is transcribed by RNA polymerase II or RNA polymerase III. However there are also rare exceptions, such as Trypanosoma brucei, where RNA polymerase I transcribes certain mRNAs in addition to its normal role in rRNA transcription.
Identifier: GO:0016251
Synonyms: basal RNA polymerase II transcription factor activity; general RNA polymerase II transcription factor activity; GTF2 activity
Parent terms: is a general transcription initiation factor activity
Aspect: molecular function
Evidence codes: IBA biological aspect of ancestor; IC inferred by curator; IDA direct assay; IEA electronic annotation; IGI genetic interaction; IMP mutant phenotype; ISS sequence or structural similarity; NAS non-traceable author statement; TAS traceable author statement

Genes annotated directly (40):
- BRF2 (BRF2 general transcription factor IIIB subunit): enables, IBA
- CCNH (cyclin H): contributes to, IDA PMID:7533895
- DR1 (down-regulator of transcription 1): enables, IDA PMID:8670811; IBA
- DRAP1 (DR1 associated protein 1): enables, IDA PMID:8670811; IBA
- GTF2A1 (general transcription factor IIA subunit 1): enables, IDA PMID:27193682; TAS PMID:8224850
- GTF2A2 (general transcription factor IIA subunit 2): enables, IDA PMID:27193682; IDA PMID:7958899; IBA
- GTF2B (general transcription factor IIB): enables, IDA PMID:27193682; IBA
- GTF2E1 (general transcription factor IIE subunit 1): enables, IDA PMID:27193682
- GTF2E2 (general transcription factor IIE subunit 2): enables, IDA PMID:27193682; IBA
- GTF2F1 (general transcription factor IIF subunit 1): enables, IDA PMID:27193682; IDA PMID:7929273; IBA
- GTF2F2 (general transcription factor IIF subunit 2): enables, ISS
- GTF2H2 (general transcription factor IIH subunit 2): enables, IDA PMID:10924514; IDA PMID:27193682; IBA
- GTF2H2C (GTF2H2 family member C): enables, IBA
- GTF2H3 (general transcription factor IIH subunit 3): enables, IDA PMID:27193682; IBA
- GTF2H4 (general transcription factor IIH subunit 4): enables, IDA PMID:27193682; IBA
- PRRX1 (paired related homeobox 1): enables, IEA
- SNAPC1 (small nuclear RNA activating complex polypeptide 1): enables, TAS PMID:9418884
- SNAPC2 (small nuclear RNA activating complex polypeptide 2): enables, NAS PMID:7715707; IEA
- SNAPC4 (small nuclear RNA activating complex polypeptide 4): enables, IDA PMID:9418884
- SNAPC5 (small nuclear RNA activating complex polypeptide 5): enables, IDA PMID:9732265
- TAF1 (TATA-box binding protein associated factor 1): enables, IDA PMID:17996705; IGI with TAF7 (has input CCND1) PMID:25412659; IEA; IBA
- TAF10 (TATA-box binding protein associated factor 10): contributes to, IDA PMID:9603525; IBA | enables, IDA PMID:11564863
- TAF11 (TATA-box binding protein associated factor 11): contributes to, IBA | enables, IC PMID:29111974
- TAF12 (TATA-box binding protein associated factor 12): contributes to, IDA PMID:9603525
- TAF13 (TATA-box binding protein associated factor 13): enables, IC PMID:29111974
- TAF1L (TATA-box binding protein associated factor 1 like): enables, IEA; IBA
- TAF2 (TATA-box binding protein associated factor 2): contributes to, IBA | enables, IC PMID:29111974
- TAF3 (TATA-box binding protein associated factor 3): enables, IC PMID:29111974
- TAF4 (TATA-box binding protein associated factor 4): contributes to, IDA PMID:9603525; IBA
- TAF4B (TATA-box binding protein associated factor 4b): contributes to, IBA | enables, IC PMID:29111974
- TAF5 (TATA-box binding protein associated factor 5): contributes to, IDA PMID:9603525; IBA | enables, IMP PMID:9045704
- TAF6 (TATA-box binding protein associated factor 6): contributes to, IDA PMID:9603525; IBA | enables, IDA PMID:15328371; IEA
- TAF6L (TATA-box binding protein associated factor 6 like): enables, IEA
- TAF7 (TATA-box binding protein associated factor 7): contributes to, IDA PMID:9603525; IBA | enables, IDA PMID:25412659; IDA PMID:7824954
- TAF8 (TATA-box binding protein associated factor 8): enables, IC PMID:29111974
- TAF9 (TATA-box binding protein associated factor 9): contributes to, IBA | enables, IC PMID:29111974; IEA
- TAF9B (TATA-box binding protein associated factor 9b): contributes to, IBA | enables, IC PMID:29111974; IEA
- TBP (TATA-box binding protein): enables, IDA PMID:27193682; IDA (part of positive regulation of transcription initiation by RNA polymerase II) PMID:33795473; IDA PMID:9841876; IBA
- TBPL1 (TATA-box binding protein like 1): enables, IDA PMID:10220372; IDA (has input NF1) PMID:15767669
- TBPL2 (TATA-box binding protein like 2): enables, IBA

Genes annotated directly: contributes to, IBA (15):
TAF11L10, TAF11L13, TAF11L11, TAF11L4, TAF11L9, TAF11L12, TAF11L5, TAF11L7, TAF11L14, TAF11L2, TAF11L6, TAF11L3, LINC02218, TAF7L, TAF11L8

Complexes and other annotated entities (3):
- General transcription factor TFIIF complex: enables, IDA PMID:15351637
- General transcription factor TFIIE complex: enables, IDA PMID:2251258
- General transcription factor complex TFIID: enables, IDA PMID:27007846
